Set: regulation of cell junction assembly (GO:1901888)
Species: Drosophila melanogaster
Database: FlyEnrichr library GO Biological Process GeneRIF
Set type: genes linked to the term through PubMed papers that mention both

Genes (19):
- GlyRS (Glycyl-tRNA synthetase)
- tsr (twinstar)
- Neto (Neuropilin and tolloid-like)
- Rel (Relish)
- Pak (p21-activated kinase)
- Strip (Striatin interacting protein)
- fz2 (frizzled 2)
- hpo (hippo)
- GluRIIA (Glutamate receptor IIA)
- mir-8 (mir-8 stem loop)
- wg (wingless)
- Rap1 (Rap1 GTPase)
- ena (enabled)
- Syx1A (Syntaxin 1A)
- Notum (notum)
- Vha100-1 (Vacuolar H[+] ATPase 100kD subunit 1)
- mts (microtubule star)
- cno (canoe)
- Tl (Toll)
